# Schwann cell, Sciatic nerve

Organism: Mus musculus
Source: CellMarker 2.0
Tissue: Sciatic nerve
Condition: normal

Marker genes (8):
- Mag (myelin-associated glycoprotein): experiment (PMID 32994417)
- Mbp (myelin basic protein): experiment (PMID 32994417)
- Mpz (myelin protein zero): experiment (PMID 32994417)
- Ncmap (noncompact myelin associated protein): experiment (PMID 32994417)
- Periaxin: experiment (PMID 32994417)
- Plp1 (proteolipid protein (myelin) 1): experiment (PMID 32994417)
- Prx (periaxin): experiment (PMID 32994417)
- S100β: experiment (PMID 30503141)

Cell Ontology: CL:0002573
Papers: Mesenchymal Precursor Cells in Adult Nerves Contribute to Mammalian Tissue Repair and Regeneration. Cell stem cell 2019 (PMID 30503141) | Satellite glial cells promote regenerative growth in sensory neurons. Nature communications 2020 (PMID 32994417)
